Organism: Homo sapiens
Source: miEAA, miRTarBase mature

microRNAs (58):
- hsa-miR-122-5p
- hsa-miR-1279
- hsa-miR-1304-3p
- hsa-miR-1307-3p
- hsa-miR-143-5p
- hsa-miR-1827
- hsa-miR-23a-5p
- hsa-miR-23b-5p
- hsa-miR-25-3p
- hsa-miR-3135b
- hsa-miR-3189-3p
- hsa-miR-32-5p
- hsa-miR-320e
- hsa-miR-34b-3p
- hsa-miR-3614-5p
- hsa-miR-3622b-5p
- hsa-miR-363-3p
- hsa-miR-367-3p
- hsa-miR-3929
- hsa-miR-3940-5p
- hsa-miR-4270
- hsa-miR-4284
- hsa-miR-4318
- hsa-miR-4441
- hsa-miR-4469
- hsa-miR-4474-3p
- hsa-miR-4478
- hsa-miR-4507
- hsa-miR-4638-5p
- hsa-miR-4649-3p
- hsa-miR-4722-5p
- hsa-miR-4772-3p
- hsa-miR-485-5p
- hsa-miR-504-3p
- hsa-miR-5193
- hsa-miR-5693
- hsa-miR-5698
- hsa-miR-6076
- hsa-miR-6499-3p
- hsa-miR-6500-3p
- hsa-miR-6511a-3p
- hsa-miR-6511b-3p
- hsa-miR-665
- hsa-miR-6741-3p
- hsa-miR-6746-5p
- hsa-miR-6749-3p
- hsa-miR-6753-5p
- hsa-miR-6754-5p
- hsa-miR-6771-5p
- hsa-miR-6797-3p
- hsa-miR-6839-3p
- hsa-miR-6884-5p
- hsa-miR-6890-3p
- hsa-miR-7113-5p
- hsa-miR-7160-5p
- hsa-miR-92a-3p
- hsa-miR-92b-3p
- hsa-miR-943

microRNA set: MED7
